Organism: Homo sapiens
Source: DGIdb

Targets (6):
- NPC1 (NPC intracellular cholesterol transporter 1): DTC
- RAB9A (RAB9A, member RAS oncogene family): DTC
- SMN2 (survival of motor neuron 2, centromeric): DTC
- SMN1 (survival of motor neuron 1, telomeric): DTC
- ATAD5 (ATPase family AAA domain containing 5): DTC
- TP53 (tumor protein p53): DTC

Compound: LASSBIO-294
